Gene set: PMC6120446 F6
Species: Homo sapiens
Database: Enrichr library PFOCR Pathways 2023
Study: PMC6120446
Set type: genes read from a pathway figure of a published paper
Resource: https://pfocr.wikipathways.org/

Genes (13):
TAB2, AR, OGN, MPI, FAS, CD14, DAO, MEF2C, ATF2, TNF, DAXX, SRF, NLK
